Organism: Mus musculus
Source: Alliance of Genome Resources curated wild-type expression
Aspect: anatomical structure

Genes expressed here (26):
- Atp2a2 (ATPase, Ca++ transporting, cardiac muscle, slow twitch 2): (TS23, RNA in situ) PMID:10926765; (TS25, RNA in situ) PMID:10926765
- Nppa (natriuretic peptide type A): (TS25, RNA in situ) PMID:10926765
- Gjc1 (gap junction protein, gamma 1): (TS28, knock-in reporter) PMID:10903175
- Igfbp5 (insulin-like growth factor binding protein 5): (TS28, immunohistochemistry) PMID:31284824; (TS27, immunohistochemistry) PMID:31284824; 1 more
- Ntm (neurotrimin): (TS27, RNA in situ) PMID:31284824
- Irx2 (Iroquois homeobox 2): (TS25, RNA in situ) PMID:10926765; (TS23, RNA in situ) PMID:10926765
- Kcnq1 (potassium voltage-gated channel, subfamily Q, member 1): (TS26, immunohistochemistry) PMID:11557234
- Kcnk3 (potassium channel, subfamily K, member 3): (TS26, immunohistochemistry) PMID:16145663; (TS21, immunohistochemistry) PMID:16145663
- Cpne5 (copine V): (TS27, RNA in situ) PMID:31284824; (TS24, immunohistochemistry) PMID:31284824; 1 more
- Uchl1 (ubiquitin carboxy-terminal hydrolase L1): (TS28, immunohistochemistry) PMID:10974669
- Rgs6 (regulator of G-protein signaling 6): (TS24, immunohistochemistry) PMID:31284824
- Slc8a1 (solute carrier family 8 (sodium/calcium exchanger), member 1): (TS22, RNA in situ) PMID:12502569; (TS22, knock-in reporter) PMID:12502569
- Hand1 (heart and neural crest derivatives expressed 1): (TS28, knock-in reporter) PMID:31366290
- Slc18a3 (solute carrier family 18 (vesicular monoamine), member 3): (TS28, immunohistochemistry) PMID:10974669
- Smoc2 (SPARC related modular calcium binding 2): (TS28, immunohistochemistry) PMID:31284824
- Kcnh2 (potassium voltage-gated channel, subfamily H (eag-related), member 2): (TS24, immunohistochemistry) PMID:11557234
- Tgfb2 (transforming growth factor, beta 2): (TS22, RNA in situ) PMID:12815630; (TS23, RNA in situ) PMID:12815630
- Hcn4 (hyperpolarization-activated, cyclic nucleotide-gated K+ 4): (TS27, immunohistochemistry) PMID:31366290; (TS27, RNA in situ) PMID:31284824; 2 more
- Postn (periostin, osteoblast specific factor): (TS24, immunohistochemistry) PMID:18313657
- Sparcl1 (SPARC-like 1): (TS28, RNA in situ) PMID:9199668
- Gfra2 (glial cell line derived neurotrophic factor family receptor alpha 2): (TS28, immunohistochemistry) PMID:10974669
- Pdpn (podoplanin): (TS21, immunohistochemistry) PMID:17441204; (TS23, immunohistochemistry) PMID:17441204
- Kcne1 (potassium voltage-gated channel, Isk-related subfamily, member 1): (TS27, knock-in reporter) PMID:12741710
- Ank1 (ankyrin 1, erythroid): (TS25, RNA in situ) PMID:20142475
- Gja5 (gap junction protein, alpha 5): (TS28, immunohistochemistry) PMID:12064615; (TS25, immunohistochemistry) PMID:12619874; 6 more
- Irx1 (Iroquois homeobox 1): (TS25, RNA in situ) PMID:10926765; (TS23, RNA in situ) PMID:10926765

Further genes annotated to more specific terms (14):
Isl1 Tpcn1 Shox2 Tbx3 Tbx18 Wt1 Meis2 Gja1 Gjd3 Sp4 Tek Tpcn2 Ecrg4 Meis1

Structure: impulse conducting system
Identifier: EMAPA:35428
Parent terms: part of heart
Child terms with annotated genes: atrioventricular bundle (19); atrioventricular node (9); purkinje fiber (6); sinoatrial node (19)
